microRNA set: mir-1203
Organism: Homo sapiens
Source: miEAA, miRBase Family precursor

microRNAs (1):
hsa-mir-1203
